Set: GROL
Organism: Escherichia coli K-12
Source: Enrichr library PPI Hub Proteins
Set type: proteins that physically interact with the named protein or belong to its complex
Resource: http://amp.pharm.mssm.edu/X2K

Genes (762):
acpS, abgB, abgR, thiL, accA, accD, aceK, aceE, acnB, adiY, aer, agaI, aidB, epd, alkB, allD, allS, alsA, amn, anmK, pepN, acpH, araC, argK, helD,
arnA, arnD, aroB, aroH, arpA, artP, ascB, astA, astB, astC, astE, atoD, betA, nadE, bglB, bioA, bioC, bioD, bioF, bioH, btuD, btuE, cadA, hcaD, CBIO2,
cbpA, CD74, cfa, chbG, chbR, cheA, cheR, pheS, cho, citC, citX, clpB, clpP, CMER, cmtA, cobC, cobT, cof, glcC, copA, pdeR, glaR, ORF4, cusR, hcaR,
cyoA, cysA, cysD, cysH, dadX, dam, dapE, dcd, dcm, dctR, ddpD, ddpF, deoD, dgoK, dgt, djlC, dld, dmlA, dmlR, dnaA, dnaK, dnaN, dpiB, dppF, nfsB,
dsdC, dusB, dusC, dxr, ebgC, eda, EIF1, entB, entC, entF, envY, eutB, eutG, eutR, fadD, fadI, frsA, fbaB, afuC, fbaA, fcl, fdhD, fdhF, fdnH, FDXB,
feaR, fecE, fecR, fepB, fepC, fes, aas, fhlA, fimD, fixB, fixC, flgC, fliH, fliI, fliM, fliN, tcyJ, fliZ, folA, folD, folK, frlD, frmB, cra, frvR,
FSPA1, ftsE, fucK, gabD, gadA, gadB, gadW, gadX, galF, galS, gatD, gatR, gatY, gatZ, kbl, gcd, gcl, gcvA, gdhA, glf, glgA, glgB, glgX, glnD, gloA,
glpA, glpC, glpD, prs, GLSA2, gltA, glvG, gmd, ADRBK2, groL, groS, grpE, gspA, guaB, gudD, gudX, HAX1, hcaB, hcaE, hdhA, hemD, hemG, hisC, hisH, HISH2,
hisP, rfaD, hofB, holA, HSF1, hslV, lpxL, htrE, hybA, hybE, hycE, hycG, hydN, hyfG, hyfR, hyuA, IAMA, cpdA, argP, idnR, IL18BP, ilvC, hmp, inaA, intB,
intQ, ispH, katE, kdsA, kdsB, kduI, kefF, kefG, kilR, LAG3, leuS, ldcC, leuO, lhgD, lipA, livF, livG, lldD, lon, lpxB, lpxC, lpxH, lpxP, ldcA, lsrA,
lsrF, lsrK, lsrR, apt, lysU, hypD, mak, malI, malT, malZ, ecpB, mazG, mdaB, melR, menF, pphA, metA, metC, metF, metK, mglA, mhpB, mhpC, mhpE, miaA,
miaB, mlaA, mlaF, mlrA, mngB, mnmE, moaA, moaE, modC, modF, moeA, moeB, mpaA, mqsR, mraZ, mreB, lpxM, mscM, mtlA, mug, murI, mutY, nadD, nagC, umpH,
argA, napD, narG, narQ, narZ, nei, nfi, nfrA, nhaR, nhoA, nikD, nikE, NQO2, nrdE, nrdG, nrfC, nth, trkA, nudL, nuoC, nuoF, nuoG, can, ogt, ompL,
OORB, OORC, tsaD, oppF, paaX, pabA, panE, pbpC, pcm, PDHB, pdhR, perR, PETA, pflC, mtn, phnC, phnL, phnN, phr, plsB, tldE, pncB, potA, epmA, ppa,
pphB, ppk, PPNK, pptA, prfA, prkB, proS, prpB, prpD, prpE, hypC, prpR, PSEF, PSEH, PSME2, pstB, psuG, psuK, pth, PTPRC, ptrB, ptsP, purC, purN, purU,
putA, puuB, pyrD, pyrF, pyrH, qorA, hypT, radA, coaA, rbsR, rcsA, RDOA, recB, recD, recF, waaF, waaG, waaO, waaJ, waaP, waaQ, waaY, waaZ, rfbC, rfbD,
wecE, rhaB, rhaR, rhaS, rhmD, RHMR, rhsA, rhsC, rhsD, rhsE, ribD, ribF, ribE, rimJ, rimM, tsaC, rlmA, rlmE, rlmH, rlmM, rlmN, rluD, RMLA1, RMLA2, rnd,
rnhA, alsR, rplK, RPOBC, rppH, rpsB, rpsD, rsgA, rsmA, rsmG, rspA, rssA, rstA, rtcB, rtcR, rlmC, ruvA, ruvB, ruvC, sapD, sbcB, scpA, scpB, sdhB, sdiA,
selU, serC, aat, serS, SFPQ, sgbH, sgcE, sgcQ, sgcR, caiD, sgrR, glyA, cmoM, sodB, php, pheT, speE, sppA, SPR, srlD, ssnA, sspA, ssuB, ssuE, STAT1,
carB, sucA, sufC, ftsP, sufS, SVEP1, tadA, tauB, clpA, tdcA, tdh, tehB, TES, tgt, tas, thiB, thiD, thiE, thiH, thiK, thiM, thiQ, thrB, thrS, aes,
tmcA, torA, torZ, tpx, ACT1, treF, trmB, trmD, trpC, trpE, trxA, ttcA, ttdB, ttdR, TUF, tus, thiF, tyrB, ubiB, ubiF, ubiG, ubiH, ubiX, ugd, ulaE,
ulaR, ung, UREA, UREB, P115, uspG, uvrB, uxaC, waaU, wbbJ, wcaA, wcaC, wcaM, xapA, xapR, xthA, yaaA, yadG, trmO, yaeQ, yaeR, yafJ, yafL, rayT,
yafP, yafZ, yagA, yagB, yagE, yagK, yagM, yagP, paoD, paoB, paoA, ecpD, yahB, yahE, yahG, yahI, yahL, iprA, yajD, yajO, ybaP, ybbC, fetA, cnoX, ybbO,
ybcH, ybcM, hcxA, ybdK, ybdL, ybdN, citR, ybdR, ybeF, ybeL, ybeR, ybfF, ybfL, ybfO, ybgA, pxpB, pxpC, pxpA, ybgP, ybhA, ybhB, ybhK, clsB, ybhP, opgE,
ybiU, ybjX, csdA, dbpA, ycaQ, ycbJ, mepK, efeB, trhO, ycfH, ycgB, bluF, ycgR, insZ, ychJ, ychO, yciT, ycjM, ycjS, ycjX, ydaV, rlhA, ydcR, ydcS, yddH, dgcZ,
ydeM, yneO, ydfG, rspR, punR, ppsR, ydiF, selO, rflP, ydjG, ydjJ, yeaE, yeaK, nimR, msrC, tcyN, yecE, yedK, yedL, msrP, yeeZ, YEFG, wbbK, yegL, yehH,
yehQ, yehX, yeiI, yejA, radD, yfaA, yfaQ, alaA, yfcG, yfcH, rpnB, yfdR, alaC, yfeZ, yfhR, yfiC, yfiH, patZ, abpB, rnlA, yfjQ, yfjR, lfgA, lfgB, ygaP,
ygbL, ygbM, cas1, cas3, casE, casB, casA, ygcN, ygcO, ppnN, ygeA, ygeH, ygeV, fau, scpC, mocA, yggR, hemW, yghR, yghT, gpr, ygiD, ygjR, rapZ, ubiU,
yhbW, yhcC, zapE, yhdJ, yhdZ, yheT, yhiJ, yhiL, yhiN, rlmJ, yhjB, pdeH, yiaC, yibA, waaH, yicI, yidA, yidF, yidL, yidP, yidZ, yieE, yigA, yihR, tsaE,
epmB, queG, yjfZ, yjgZ, yjhI, yjhP, yjhR, yjiC, yjiR, hipH, yjjU, ykfJ, rclR, ykgF, allE, ylbE, ylbF, ymfD, ynaA, ynbC, yncG, ptrR, yniA, ynjA, yoaA,
yobB, yojI, pyrR, ypdC, ypdF, yphE, yqaB, yqiB, yqjG, tamA, ZNF326, znuC
